Organism: Homo sapiens
Source: Enrichr library DepMap CRISPR GeneDependency CellLines 2023
Set type: genes whose CRISPR knockout reduces the fitness of a cancer cell line
Resource: https://depmap.org/

Genes (404):
AARS2, ABRAXAS1, ACAP3, ACAT2, ACOX1, ADAM11, ADAMTSL4, ADCY4, AHDC1, ALG10B, ALG5, AMER3, AMN, ANKRD34A, ANKRD35, ANKRD49, ANKS6, APEX2, AQP7, ARF6, ARHGAP29, ARID1A, ARMC10, ARMC6, ARPC2,
ART3, ATP5MC1, ATXN7L3, AURKAIP1, AVEN, BAG6, BARD1, BRCA1, BRMS1, BRPF1, BTAF1, C17orf75, C1QTNF4, C5orf15, CACNB3, CAMLG, CAND1, CARM1, CCNC, CCNE1, CD160, CD276, CD300LG, CDC25A, CDC25B,
CDC42SE1, CDH24, CDK8, CEACAM6, CEP350, CEP43, CEP55, CERS2, CHCHD3, CHTF8, CIART, CIRSR, CIT, CLDN6, CLTCL1, CNOT2, CNOT9, COA5, COX11, COX5B, COX6B1, CPAMD8, CRYGD, CSDE1, CSNK2A3,
CTC1, CWC25, DAXX, DAZAP1, DDRGK1, DHX30, DLG5, DNAJB6, DNAJC19, DPM3, DRAP1, DRC8, DUSP10, E2F3, ECM1, EDC4, EDEM3, EEF1A1, EHMT2, EIF1AY, EIF5AL1, EMC4, ENSA, EPOP, ERCC6L,
EXT2, EXTL3, FAAP20, FADD, FAF2, FAM50A, FASN, FBLIM1, FBXW7, FCGR1A, FDFT1, FDX1, FEM1B, FERMT2, FGFR1OP2, FH, FOXM1, FRS2, GABARAP, GABPB2, GATA4, GATC, GET4, GGT1, GID8,
GJB3, GLRX5, GMNN, GPR25, GPR45, GRAP, GSDMA, GSDMC, H3-3B, HAPLN2, HARS2, HBS1L, HHIPL2, HID1, HJV, HK2, HLA-DRB1, HMCN1, HNRNPA1L2, HSD17B10, HYDIN, IDI1, IGLON5, IL3, IL36B,
ILK, IMPDH2, INHBE, INS, INTS15, INTS4, IPPK, ISCA1, IST1, ITGA10, ITGAV, ITPR2, KAT2A, KCNJ9, KIAA1143, KIDINS220, KIF26B, KMT2A, KMT2B, KMT2D, KPNA2, KRT8, KRTAP10-9, KRTAP17-1, KRTAP21-1,
KRTAP9-6, LCE1F, LCE2C, LDB1, LIX1L, LMNA, LRATD2, LSM12, LSM14A, LSS, LST1, MAEA, MANF, MAP3K7, MARK2, MATN1, MDGA1, MED25, MEIOC, MEIS1, MEMO1, METTL17, MIIP, MIOS, MIP,
MIX23, MPIG6B, MRPL11, MRPL14, MRPL17, MRPL19, MRPL22, MRPL23, MRPL28, MRPL46, MRPL50, MRPL51, MRPS18B, MRPS18C, MRPS26, MRPS28, MRPS35, MSL1, MTRF1L, MXRA7, NAMPT, NCKAP1, NCOA4, NCOA5, NDUFA13,
NDUFA2, NDUFA8, NDUFAF4, NDUFB1, NDUFB8, NDUFS1, NDUFV1, NEK2, NGFR, NLRP3, NSRP1, NUP58, NXT1, PARD3, PARD6B, PARP6, PAX8, PCGF1, PDCD5, PDCD6IP, PDE12, PDGFRB, PDS5A, PDZD4, PEX11B,
PEX13, PEX16, PEX5, PEX6, PHF12, PHIP, PI16, PIGC, PITPNM2, PLA2G4A, PLEKHM1, PMVK, PNISR, POGZ, POLR3GL, POU5F1B, PPM1G, PRRC2A, PRUNE1, PSTK, PTCD1, PTK2, PTTG1, PXN, PYM1,
PYURF, QRSL1, RAB1A, RANBP1, RAPH1, RARS2, RBM10, RELA, REV3L, RIPK3, RNF115, RNF168, RNF212B, RNF31, RPL13A, RPL15, RPL21, RPL23A, RPL35A, RPL36A, RPL6, RPL7L1, RPRD2, RPS10, RPS2,
RPSA, RRN3, RSRC2, SAMD4B, SAP130, SCNM1, SDK2, SEL1L, SEPHS2, SETDB1, SH3BP5L, SINHCAF, SKIC2, SLC25A38, SLC25A5, SLC35A1, SLC4A2, SLIRP, SMG1, SMIM3, SNRPD3, SNX17, SOCS3, SOX17, SPECC1L,
SPMAP1, SPRR1B, SQLE, SRCIN1, SRSF9, SSBP1, SSBP3, STK40, STRIP1, STX4, STXBP3, SUMO2, SUPT3H, SUPT7L, SWT1, TADA1, TADA3, TAF6L, TDG, TDP2, TEN1, TGFBRAP1, THRAP3, TIMMDC1, TLN1,
TMEM242, TNFRSF8, TNS3, TP73, TRAF2, TRAPPC13, TRIM61, TRIM72, TRIP13, TXNDC9, TXNRD1, TYRO3, UBA6, UBAP2L, UBC, UBE2H, UBE2J2, UBE2K, UBE2V1, UBE4B, UFL1, UQCRB, USP17L10, USP18, UXS1,
VCF2, VEZF1, VOPP1, VPS16, VPS29, VPS39, VPS4A, VPS4B, VTI1B, VWA5B2, WDR26, WDR36, WDR59, WDR70, WDTC1, WT1, WWTR1, XPR1, YAP1, YTHDF2, YWHAZ, ZBTB12, ZC3H13, ZFP69, ZNF26,
ZNF468, ZNF496, ZNF638, ZNF687

Gene list: Caov-4
